spindle assembly involved in male meiosis I
Drosophila melanogaster, Gene Ontology annotations

The formation of the spindle during meiosis I of a meiotic cell cycle in males. An example of this is found in Drosophila melanogaster.

Identifier: GO:0007054
Parent terms: is a spindle assembly involved in male meiosis; part of male meiosis I
Aspect: biological process
Evidence codes: IMP mutant phenotype

Genes annotated directly (1):
- Klp67A (Kinesin-like protein at 67A): involved in, IMP PMID:13679514
